# cardiac muscle contraction

Organism: Homo sapiens
Source: Harmonizome dataset GO Biological Process Annotations 2015
Set type: biological process

Muscle contraction of cardiac muscle tissue. (Gene Ontology, GO_0060048)

Genes (42):
ACTC1 ANK2 ATP1A1 ATP1A2 ATP1B1 CASQ2 CSRP3 DMD GAA GRK2 KCNE5 KCNH2 KCNQ1 MAP2K3 MAP2K6 MYBPC3 MYH6 MYL1 MYL2 MYL3 MYL4 MYLK2 NKX2-5 PIK3CA PPP1R13L
PSEN2 RYR2 SCN1B SCN2B SCN3B SCN4B SCN5A SLC8A1 SMAD5 SRSF1 TAFAZZIN TCAP TNNC1 TNNI3 TPM1 TTN VEGFB

Link: http://amigo.geneontology.org/amigo/term/GO:0060048
